GO term: attachment of mitotic spindle microtubules to kinetochore
Species: Arabidopsis thaliana
Database: Gene Ontology annotations
Description: The cellular process in which spindle microtubules become physically associated with the proteins making up the kinetochore complex in mitosis.
Identifier: GO:0051315
Synonyms: attachment of spindle microtubules to kinetochore involved in mitosis; attachment of spindle microtubules to kinetochore involved in mitotic sister chromatid segregation; attachment of spindle microtubules to mitotic chromosome
Parent terms: is a attachment of spindle microtubules to kinetochore; is a mitotic cell cycle process; part of mitotic metaphase chromosome alignment
Aspect: biological process
Evidence codes: IBA biological aspect of ancestor; ISS sequence or structural similarity

Genes annotated directly (4):
- MAD1 (mitotic checkpoint family protein): involved in, IBA
- AT3G60660 (spindle/kinetochore-associated-like protein): involved in, ISS
- CENP-C (centromere protein C): involved in, IBA
- AT1G61000 (kinetochore protein): involved in, IBA
